Disease: Cruveilhier-Baumgarten Syndrome
Species: Homo sapiens
Database: DisGeNET, curated associations
UMLS: C0010398
Class: Disease or Syndrome

Associated genes (4):
- AVP (arginine vasopressin): score 0.30; CTD; 1 papers
- DGUOK (deoxyguanosine kinase): score 0.30; CTD; 0 papers
- NOS3 (nitric oxide synthase 3): score 0.30; CTD; 1 papers
- VEGFA (vascular endothelial growth factor A): score 0.30; CTD; 1 papers
